# Crispld2

Organism: Mus musculus
Source: miEAA, miRTarBase mature

microRNAs (2):
mmu-miR-186-5p, mmu-miR-695
